Organism: Mus musculus
Source: miEAA, NPInter precursor

microRNAs (5):
mmu-mir-125b-1, mmu-mir-222, mmu-mir-23a, mmu-mir-23b, mmu-mir-455

microRNA set: NONMMUG044341
